Organism: Homo sapiens
Source: Probes & Drugs

Targets (7):
- ALDH1A1 (aldehyde dehydrogenase 1 family member A1): biochemical pActivity 4.75
- HSP90AA1 (heat shock protein 90 alpha family class A member 1): biochemical pActivity 6.01
- MAPT (microtubule associated protein tau): biochemical pActivity 4.85
- NPSR1 (neuropeptide S receptor 1): biochemical pActivity 4.9
- PF3D7_1443900: biochemical pActivity 6.15
- POLB (DNA polymerase beta): biochemical pActivity 4.05
- TSHR (thyroid stimulating hormone receptor): biochemical pActivity 4.6

Compound: PD226800
